leptin system pathway
Homo sapiens, Rat Genome Database Pathway Ontology annotations

Leptin acts on two populations of hypothalamic neurons that express orexigenic (feeding inducing) and anorexigenic genes, respectively. Leptin reduces the expression of genes from the former and enhances the expression of genes from the latter neurons. The leptin mediated response acts primarily via Jak-dependent activation of STAT.

Identifier: PW:0000363
Parent terms: is a peptide and protein hormone signaling pathway; part of energy homeostasis pathway
Child terms with annotated genes: altered leptin system pathway (3)
Evidence codes: IDA direct assay; ISO sequence orthology; TAS traceable author statement

Genes annotated directly (10):
- SOCS3 (suppressor of cytokine signaling 3): ISO PMID:17010638
- SH2B1 (SH2B adaptor protein 1): ISO PMID:15316008
- LEPR (leptin receptor): IDA PMID:17229951; TAS PMID:12079865; ISO PMID:17010638
- STAT3 (signal transducer and activator of transcription 3): IDA PMID:17229951; TAS PMID:17010638
- PTPN11 (protein tyrosine phosphatase non-receptor type 11): TAS PMID:17872473
- JAK2 (Janus kinase 2): TAS PMID:17010638; ISO PMID:15316008
- IRS2 (insulin receptor substrate 2): ISO PMID:15316008
- IRS1 (insulin receptor substrate 1): ISO PMID:15316008
- PTPN1 (protein tyrosine phosphatase non-receptor type 1): IDA PMID:15821101
- LEP (leptin): TAS PMID:12079865; ISO PMID:17010638

Further genes annotated to more specific terms (1):
INSR
